Ampulex compressa: curated Gene Ontology annotations
Source: UniProt-GOA
Evidence codes: EXP inferred from experiment

extracellular region (cellular component, GO:0005576)
- A0A1W6EVM7 (Ampulexin 1): located in, EXP PMID:29350905
- A0A1W6EVN4 (Ampulexin 3): located in, EXP PMID:29350905
- A0A1W6EVN2 (Ampulexin 2): located in, EXP PMID:29350905
